Gene set: down PTP1B KO PDGF vs basal MEF (Mouse) [18515860]
Species: Mus musculus
Database: Enrichr library SILAC Phosphoproteomics
Study: PMID:18515860
Set type: proteins whose phosphorylation changes after a perturbation
Resource: http://amp.pharm.mssm.edu/lib/keacommandline.jsp

Genes (22):
Arhgap12, Arhgap5, Bcar1, Ctnnd1, Cyld, Ddr2, Epha2, Epha4, Fgfr1, Gab1, Git1, Lpp, Nectin2, Nedd9, Ophn1, Pdgfrb, Peak1, Ptk2, Tjp1, Tnk2, Tns2, Zdhhc8
